# ANHYDROUS TACROLIMUS

Organism: Homo sapiens
Source: DGIdb

Targets (27):
- ABCG2 (ATP binding cassette subfamily G member 2 (JR blood group)): NCI
- AR (androgen receptor): DTC
- CAPN10 (calpain 10): PharmGKB
- CCL17 (C-C motif chemokine ligand 17): NCI
- CYP2C8 (cytochrome P450 family 2 subfamily C member 8): PharmGKB
- CYP2D6 (cytochrome P450 family 2 subfamily D member 6 (gene/pseudogene)): NCI
- CYP2J2 (cytochrome P450 family 2 subfamily J member 2): PharmGKB
- CYP3A4 (cytochrome P450 family 3 subfamily A member 4): PharmGKB
- CYP3A7 (cytochrome P450 family 3 subfamily A member 7): PharmGKB
- FKBP1A (FKBP prolyl isomerase 1A): inhibitor; ChEMBL, GuideToPharmacology, TEND, TdgClinicalTrial
- FMO3 (flavin containing dimethylaniline monoxygenase 3): PharmGKB
- GPT (glutamic--pyruvic transaminase): NCI
- HSD11B1 (hydroxysteroid 11-beta dehydrogenase 1): PharmGKB
- IL18 (interleukin 18): NCI
- IL2 (interleukin 2): PharmGKB
- ITGAL (integrin subunit alpha L): NCI
- KCNJ11 (potassium inwardly rectifying channel subfamily J member 11): PharmGKB
- KCNQ1 (potassium voltage-gated channel subfamily Q member 1): PharmGKB
- LEP (leptin): PharmGKB
- NOD2 (nucleotide binding oligomerization domain containing 2): PharmGKB
- PPP3CA (protein phosphatase 3 catalytic subunit alpha): TTD
- SAG (S-antigen visual arrestin): NCI
- SPP1 (secreted phosphoprotein 1): NCI
- SUMO4 (small ubiquitin like modifier 4): PharmGKB
- TRPM8 (transient receptor potential cation channel subfamily M member 8): activator; GuideToPharmacology
- UGT1A4 (UDP glucuronosyltransferase family 1 member A4): NCI
- ZSCAN25 (zinc finger and SCAN domain containing 25): PharmGKB
